Pathway: cysteine biosynthesis/homocysteine degradation (trans-sulfuration)
Species: Homo sapiens
Database: HumanCyc, ConsensusPathDB

Genes (2):
- CBS (cystathionine beta-synthase)
- CTH (cystathionine gamma-lyase)
